IER2
Homo sapiens, Harmonizome dataset Pathway Commons Protein-Protein Interactions

immediate early response 2.  (NCBI Entrez Gene Database, 9592)

Link: http://www.ncbi.nlm.nih.gov/gene/9592
Set type: interacting protein
Association: protein-protein associations from low-throughput or high-throughput protein-protein interaction data
Measurement: association by data aggregation

Genes (8):
UBD, ELAVL1, PPP2R2B, SUMO2, UBC, MAX, TAF1, MYC
